potassium:chloride symporter activity (GO:0015379)
Mus musculus, miEAA, GO Annotations indirect mature

microRNAs (16):
mmu-miR-679-5p, mmu-miR-136-5p, mmu-miR-410-3p, mmu-miR-344d-3p, mmu-miR-9-5p, mmu-miR-3092-3p, mmu-miR-546, mmu-miR-24-3p, mmu-miR-3961, mmu-miR-7b-5p, mmu-miR-324-3p, mmu-miR-3471, mmu-miR-3089-5p, mmu-miR-344e-3p, mmu-miR-3097-5p, mmu-miR-1195
